Organism: Gallus gallus
Source: miRDB v6.0
Method: targets predicted by MirTarget, scored from 50 to 100; a score above 80 is most likely real

Predicted targets, score 80 to 90 (1):
- DLG5 (discs large MAGUK scaffold protein 5)

Predicted targets, score 90 to 100 (2):
- NPPC (natriuretic peptide C)
- LOC107051846 (uncharacterized LOC107051846)

microRNA: gga-miR-126-3p
